chrUScaf3177 3348 4437
Sus scrofa, miEAA, miRBase Cluster precursor

microRNAs (4):
- ssc-mir-450c
- ssc-mir-450a
- ssc-mir-542
- ssc-mir-450b
